GO term: forebrain neuron development
Species: Macaca mulatta
Database: Gene Ontology annotations
Description: The process whose specific outcome is the progression of a neuron that resides in the forebrain, from its initial commitment to its fate, to the fully functional differentiated cell.
Identifier: GO:0021884
Parent terms: is a central nervous system neuron development; part of forebrain neuron differentiation
Child terms with annotated genes: pyramidal neuron development (5); hypothalamus gonadotrophin-releasing hormone neuron development (5)
Aspect: biological process
Evidence codes: IBA biological aspect of ancestor; IEA electronic annotation

Genes annotated directly (3):
- LHX6 (LIM homeobox 6): involved in, IBA
- RAPGEF2 (Rap guanine nucleotide exchange factor 2): involved in, IEA
- LHX8 (LIM homeobox 8): involved in, IBA

Further genes annotated to more specific terms (10):
- ADAT2 (adenosine deaminase tRNA specific 2)
- NDNF (neuron derived neurotrophic factor)
- NRP2 (neuropilin 2)
- OGDH (oxoglutarate dehydrogenase)
- PLXNA1 (plexin A1)
- PLXNA3 (plexin A3)
- SCYL2 (SCY1 like pseudokinase 2)
- SEMA3E (semaphorin 3E)
- UQCRQ (ubiquinol-cytochrome c reductase complex III subunit VII)
- ZMIZ1 (zinc finger MIZ-type containing 1)
